Organism: Mus musculus
Source: Mouse Genome Informatics, Mammalian Phenotype annotations of single-gene genotypes

Genes whose perturbation gives this phenotype (2):
- Cdo1 (cysteine dioxygenase 1, cytosolic): Cdo1<tm1.1Mhst>/Cdo1<tm1.1Mhst> PMID:21693692
- Ctns (cystinosis, nephropathic): Ctns<tm1Antc>/Ctns<tm1Antc> PMID:12370309

Further genes annotated to more specific terms (3):
- Shmt1 (serine hydroxymethyltransferase 1 (soluble))
- Slc38a3 (solute carrier family 38, member 3)
- Slc7a11 (solute carrier family 7 (cationic amino acid transporter, y+ system), member 11)

Phenotype: increased cysteine level
increase in the amount of cysteine, a sulfur-containing amino acid that is propanoic acid with an amino group at position 2 and a sulfanyl group at position 3
Identifier: MP:0030622
Parent terms: is a increased amino acid level; is a abnormal cysteine level
Child terms with annotated genes: increased circulating cysteine level (4)
